GO term: telomerase RNA localization to Cajal body
Species: Rattus norvegicus
Database: Gene Ontology annotations
Description: A process in which telomerase RNA (TERC) is transported to, or maintained in, a Cajal body.
Identifier: GO:0090671
Parent terms: is a RNA localization to Cajal body; is a telomerase RNA localization
Aspect: biological process
Evidence codes: IEA electronic annotation; ISO sequence orthology

Genes annotated directly (1):
- Wrap53 (WD repeat containing, antisense to TP53): involved in, IEA; ISO
